# anatomical structure formation involved in morphogenesis

Organism: Mus musculus
Source: miEAA, miRPathDB GO Biological process mature

microRNAs (2):
mmu-miR-135a-5p, mmu-miR-135b-5p
